Organism: Macaca mulatta
Source: Gene Ontology annotations
Aspect: biological process
Evidence codes: IEA electronic annotation; ISS sequence or structural similarity

Genes annotated directly (1):
- SOX9 (SRY-box transcription factor 9): involved in, IEA; ISS

Genes annotated directly: involved in, IEA (4):
- LTBP3 (latent transforming growth factor beta binding protein 3)
- NR6A1 (nuclear receptor subfamily 6 group A member 1)
- SOX5 (SRY-box transcription factor 5)
- SOX6 (SRY-box transcription factor 6)

GO term: positive regulation of mesenchymal stem cell differentiation
Any process that activates or increases the frequency, rate or extent of mesenchymal stem cell differentiation.
Identifier: GO:2000741
Parent terms: is a positive regulation of stem cell differentiation; is a regulation of mesenchymal stem cell differentiation
Regulates: positively regulates mesenchymal stem cell differentiation
